# chemical compound accumulation: decreased (kynurenine)

Organism: Saccharomyces cerevisiae S288C
Source: Saccharomyces Genome Database phenotype annotations

Genes whose perturbation gives this phenotype (1):
- ATG13 (serine/threonine protein kinase regulatory subunit ATG13): null, classical genetics, rapamycin PMID:36598488

Parent terms: is a chemical compound accumulation: decreased
